Tamias sonomae: curated Gene Ontology annotations
Source: UniProt-GOA
Evidence codes: ISS sequence or structural similarity

mitochondrial inner membrane (cellular component, GO:0005743)
- MT-CO2 (Cytochrome c oxidase subunit 2): located in, ISS

respiratory chain complex IV (cellular component, GO:0045277)
- MT-CO2: part of, ISS

cytochrome-c oxidase activity (molecular function, GO:0004129)
- MT-CO2: enables, ISS; contributes to, ISS
